# Steroid Sulfatase Deficiency Disease

Organism: Homo sapiens
Source: Harmonizome dataset DisGeNET Gene-Disease Associations
Set type: disease
Association: gene-disease associations curated from genetic association studies
Measurement: genetic association by data aggregation from genome-wide association and other genetic association studies

Genes (167):
ABCB1, ABCB4, ABCC1, AKT1, ALB, ALK, ANOS1, ANXA5, ATF1, BCL2, BMP2, BRAF, BRCA1, BRCA2, CA9, CASP3, CCL2, CCL7, CD274, CD44, CD47, CD68, CD8A, CDC25C, CDK1,
CDKN2A, CFH, CFLAR, CHEK1, CHEK2, COL11A2, CREG1, CRP, CSF2, CSPG4, CTNNB1, CX3CL1, DEPDC1B, DHCR7, DMD, EGF, EGFR, ELANE, EPAS1, EPHB2, EPHB4, ERBB2, ERCC1, ERCC2, ERCC5,
EWSR1, EZR, FBP2, FGFR1, FLG, FOS, FOSL1, FOXP3, GAB2, GADD45A, GSTA1, HCCS, HEATR3, HIF1A, HIF3A, HMGA2, HPGD, HPGDS, HPSE, HRAS, HSPB1, HSPB2, HSPB3, IGF1, IGF2,
IL1B, IL33, IL6, IRF8, KDR, KIT, KRT20, LAG3, LAMB1, LGALS1, LGR5, MAPK1, MAPK8, MAPK8IP2, MDM2, MDM4, MGMT, MIB1, MIEF1, MITF, MKI67, MLH1, MMP2, MMP9, MRC1,
MS4A1, MSH2, MTAP, MTOR, MUC1, MYC, NME1, NRAS, PARP1, PCLAF, PDCD1, PDGFRA, PEBP1, PECAM1, PIK3CA, PIK3CB, PIK3CD, PIK3CG, PIK3R2, PIWIL2, PLAGL1, POLD1, PRB2, PRIMA1, PRKCB,
PROM1, PTEN, PTK2B, RAB40B, RARA, RASGRF1, RASSF1, RTN4R, SERPINA5, SERPINE1, SETD2, SMARCB1, SMUG1, SPP1, SS18, SSX2, SSX2B, STAR, STAT3, STOM, STS, TACC3, TBC1D9, TERT, TGFB1,
TGM1, THBD, TIMM8A, TIMP1, TIMP2, TNF, TNFSF10, TOP2A, TP53, TST, TYMS, UBASH3A, VEGFA, VEGFC, VIM, VIP, WNT5A

Link: https://www.disgenet.org/browser/0/1/0/C2717836
